Organism: Homo sapiens
Source: miEAA, GO Annotations indirect mature

microRNAs (300):
hsa-let-7a-2-3p, hsa-let-7g-3p, hsa-miR-1-3p, hsa-miR-1-5p, hsa-miR-106a-5p, hsa-miR-106b-5p, hsa-miR-1193, hsa-miR-1205, hsa-miR-1224-3p, hsa-miR-122b-5p, hsa-miR-1234-3p, hsa-miR-1244, hsa-miR-1247-3p, hsa-miR-1248, hsa-miR-1252-3p, hsa-miR-1252-5p, hsa-miR-1253, hsa-miR-125a-3p, hsa-miR-125b-2-3p, hsa-miR-1260a, hsa-miR-1260b, hsa-miR-1264, hsa-miR-127-3p, hsa-miR-127-5p, hsa-miR-1294,
hsa-miR-1303, hsa-miR-1307-3p, hsa-miR-1321, hsa-miR-1343-3p, hsa-miR-142-3p, hsa-miR-148b-3p, hsa-miR-150-5p, hsa-miR-1537-5p, hsa-miR-155-5p, hsa-miR-15a-5p, hsa-miR-15b-3p, hsa-miR-15b-5p, hsa-miR-16-5p, hsa-miR-17-5p, hsa-miR-1827, hsa-miR-186-3p, hsa-miR-186-5p, hsa-miR-1909-3p, hsa-miR-1913, hsa-miR-193b-3p, hsa-miR-195-5p, hsa-miR-196a-5p, hsa-miR-196b-5p, hsa-miR-1976, hsa-miR-204-5p,
hsa-miR-205-5p, hsa-miR-20a-5p, hsa-miR-20b-5p, hsa-miR-211-5p, hsa-miR-2113, hsa-miR-2116-3p, hsa-miR-215-3p, hsa-miR-218-5p, hsa-miR-221-3p, hsa-miR-2392, hsa-miR-23a-5p, hsa-miR-23b-5p, hsa-miR-24-3p, hsa-miR-2467-3p, hsa-miR-25-5p, hsa-miR-26a-1-3p, hsa-miR-26a-2-3p, hsa-miR-26a-5p, hsa-miR-26b-5p, hsa-miR-302a-3p, hsa-miR-302a-5p, hsa-miR-302b-3p, hsa-miR-302c-3p, hsa-miR-302d-3p, hsa-miR-302e,
hsa-miR-30c-5p, hsa-miR-3133, hsa-miR-3155a, hsa-miR-3155b, hsa-miR-3161, hsa-miR-3177-5p, hsa-miR-3200-5p, hsa-miR-320a-3p, hsa-miR-320b, hsa-miR-320c, hsa-miR-320d, hsa-miR-324-3p, hsa-miR-335-3p, hsa-miR-335-5p, hsa-miR-33a-3p, hsa-miR-33a-5p, hsa-miR-33b-5p, hsa-miR-340-3p, hsa-miR-3622a-3p, hsa-miR-3622b-3p, hsa-miR-3646, hsa-miR-3650, hsa-miR-372-3p, hsa-miR-373-3p, hsa-miR-378a-5p,
hsa-miR-3908, hsa-miR-3919, hsa-miR-3929, hsa-miR-3942-5p, hsa-miR-411-5p, hsa-miR-423-3p, hsa-miR-423-5p, hsa-miR-424-5p, hsa-miR-4251, hsa-miR-4264, hsa-miR-4271, hsa-miR-4284, hsa-miR-4329, hsa-miR-4429, hsa-miR-4438, hsa-miR-4473, hsa-miR-4476, hsa-miR-4478, hsa-miR-4485-5p, hsa-miR-449c-3p, hsa-miR-450b-3p, hsa-miR-4510, hsa-miR-4521, hsa-miR-4533, hsa-miR-4537,
hsa-miR-455-3p, hsa-miR-4635, hsa-miR-4638-5p, hsa-miR-4649-3p, hsa-miR-4663, hsa-miR-4671-3p, hsa-miR-4684-3p, hsa-miR-4695-5p, hsa-miR-4703-5p, hsa-miR-4706, hsa-miR-4710, hsa-miR-4713-3p, hsa-miR-4713-5p, hsa-miR-4715-3p, hsa-miR-4718, hsa-miR-4725-3p, hsa-miR-4733-5p, hsa-miR-4735-5p, hsa-miR-4739, hsa-miR-4742-3p, hsa-miR-4747-5p, hsa-miR-4753-5p, hsa-miR-4755-5p, hsa-miR-4756-3p, hsa-miR-4756-5p,
hsa-miR-4766-3p, hsa-miR-4772-3p, hsa-miR-4775, hsa-miR-4786-3p, hsa-miR-4794, hsa-miR-483-5p, hsa-miR-484, hsa-miR-485-3p, hsa-miR-485-5p, hsa-miR-488-3p, hsa-miR-493-3p, hsa-miR-497-5p, hsa-miR-498-5p, hsa-miR-4999-5p, hsa-miR-5006-3p, hsa-miR-5010-3p, hsa-miR-5088-3p, hsa-miR-512-3p, hsa-miR-514a-3p, hsa-miR-514b-3p, hsa-miR-5186, hsa-miR-518a-5p, hsa-miR-5196-5p, hsa-miR-519a-3p, hsa-miR-519b-3p,
hsa-miR-519c-3p, hsa-miR-519d-3p, hsa-miR-520a-3p, hsa-miR-520b-3p, hsa-miR-520c-3p, hsa-miR-520d-3p, hsa-miR-520e-3p, hsa-miR-520f-3p, hsa-miR-520g-3p, hsa-miR-520h, hsa-miR-526b-3p, hsa-miR-526b-5p, hsa-miR-527, hsa-miR-532-3p, hsa-miR-539-3p, hsa-miR-548ac, hsa-miR-548ae-3p, hsa-miR-548ag, hsa-miR-548ah-3p, hsa-miR-548ai, hsa-miR-548aj-3p, hsa-miR-548am-3p, hsa-miR-548aq-3p, hsa-miR-548aw, hsa-miR-548ba,
hsa-miR-548bb-3p, hsa-miR-548d-3p, hsa-miR-548h-3p, hsa-miR-548j-3p, hsa-miR-548x-3p, hsa-miR-548z, hsa-miR-552-3p, hsa-miR-5571-5p, hsa-miR-561-5p, hsa-miR-5681a, hsa-miR-5692a, hsa-miR-570-5p, hsa-miR-590-3p, hsa-miR-599, hsa-miR-6127, hsa-miR-6129, hsa-miR-6130, hsa-miR-6132, hsa-miR-6133, hsa-miR-6134, hsa-miR-619-5p, hsa-miR-622, hsa-miR-623, hsa-miR-624-3p, hsa-miR-629-3p,
hsa-miR-638, hsa-miR-640, hsa-miR-6499-3p, hsa-miR-6504-3p, hsa-miR-6505-5p, hsa-miR-6506-5p, hsa-miR-6516-5p, hsa-miR-661, hsa-miR-664a-5p, hsa-miR-665, hsa-miR-6722-3p, hsa-miR-6728-3p, hsa-miR-6730-5p, hsa-miR-6741-3p, hsa-miR-6742-3p, hsa-miR-6746-5p, hsa-miR-6758-5p, hsa-miR-6761-5p, hsa-miR-6765-3p, hsa-miR-6770-5p, hsa-miR-6771-5p, hsa-miR-6778-3p, hsa-miR-6780b-5p, hsa-miR-6783-3p, hsa-miR-6783-5p,
hsa-miR-6790-3p, hsa-miR-6800-5p, hsa-miR-6802-5p, hsa-miR-6807-5p, hsa-miR-6808-5p, hsa-miR-6818-5p, hsa-miR-6821-3p, hsa-miR-6825-5p, hsa-miR-6827-3p, hsa-miR-6828-5p, hsa-miR-6830-5p, hsa-miR-6832-5p, hsa-miR-6836-5p, hsa-miR-6838-5p, hsa-miR-6840-3p, hsa-miR-6843-3p, hsa-miR-6848-3p, hsa-miR-6852-5p, hsa-miR-6856-5p, hsa-miR-6867-3p, hsa-miR-6867-5p, hsa-miR-6873-5p, hsa-miR-6876-5p, hsa-miR-6884-5p, hsa-miR-6886-3p,
hsa-miR-6890-3p, hsa-miR-6893-5p, hsa-miR-7-5p, hsa-miR-7106-5p, hsa-miR-7107-5p, hsa-miR-7151-3p, hsa-miR-7151-5p, hsa-miR-7160-3p, hsa-miR-7160-5p, hsa-miR-766-5p, hsa-miR-769-3p, hsa-miR-7854-3p, hsa-miR-7855-5p, hsa-miR-8070, hsa-miR-8077, hsa-miR-8080, hsa-miR-8086, hsa-miR-873-5p, hsa-miR-9-3p, hsa-miR-922, hsa-miR-92a-3p, hsa-miR-93-5p, hsa-miR-938, hsa-miR-939-3p, hsa-miR-940

microRNA set: acylglycerol lipase activity (GO:0047372)
